cataract 13 with adult i phenotype
Homo sapiens, Rat Genome Database disease ontology annotations

A cataract that has material basis in homozygous or compound heterozygous mutation in the GCNT2 gene on chromosome 6p24.

Identifier: DOID:0110242
Synonyms: adult i blood group phenotype; Adult i Blood Group with Congenital Cataract; ADULT i BLOOD GROUP WITH OR WITHOUT CONGENITAL CATARACT; CTRCT13; GCNT2-RELATED CONDITION
Parent terms: is a autosomal recessive disease; is a cataract
Evidence codes: IAGP association of genotype and phenotype

Genes annotated directly (2):
- GCNT2 (glucosaminyl (N-acetyl) transferase 2 (I blood group)): IAGP from ClinVar; IAGP from OMIM; IAGP from ClinVar PMID:11739194; 7 more
- HPCAL1 (hippocalcin like 1): IAGP from ClinVar PMID:25741868
